Organism: Aspergillus nidulans FGSC A4
Source: Gene Ontology annotations
Aspect: biological process
Evidence codes: IBA biological aspect of ancestor

Genes annotated directly: involved in, IBA (5):
- gel2 (1,3-beta-glucanosyltransferase gel2)
- ANIA_11152 (glycoside hydrolase family 72 protein)
- gel1 (1,3-beta-glucanosyltransferase gel1)
- ANIA_03730 (1,3-beta-glucanosyltransferase gelC)
- ANIA_07511 (1,3-beta-glucanosyltransferase gelE)

GO term: fungal-type cell wall (1->3)-beta-D-glucan biosynthetic process
The chemical reactions and pathways resulting in the formation of (1->3)-beta-D-glucans, compounds composed of glucose residues linked by (1->3)-beta-D-glucosidic bonds, found in fungal cell walls.
Identifier: GO:0071970
Synonyms: fungal-type cell wall 1,3-beta-D-glucan biosynthetic process; fungal-type cell wall 1,3-beta-glucan anabolism; fungal-type cell wall 1,3-beta-glucan biosynthesis; fungal-type cell wall 1,3-beta-glucan formation; fungal-type cell wall 1,3-beta-glucan synthesis; fungal-type cell wall beta-1,3-glucan anabolism
Parent terms: is a cell wall (1->3)-beta-D-glucan biosynthetic process; is a fungal-type cell wall beta-glucan biosynthetic process; is a fungal-type cell wall (1->3)-beta-D-glucan metabolic process
